Gene group: Potassium channels (KCN)
Species: Homo sapiens
Database: HGNC gene groups
Description: In the field of cell biology, potassium channels are the most widely distributed type of ion channel and are found in virtually all living organisms. They form potassium -selective pores that span cell membranes. Furthermore potassium channels are found in most cell types and control a wide variety of cell functions.
Identifier: HGNC group 183
Parent terms: subgroup of Ion channels by channel type
Child terms with annotated genes: Potassium calcium-activated channels (6); Potassium voltage-gated channels (40); Potassium inwardly rectifying channel subfamily J (KCNJ) (16); Potassium two pore domain channel subfamily K (KCNK) (15); Potassium sodium-activated channel subfamily T  (KCNT) (2)

Potassium calcium-activated channels (6):
- KCNN1 (potassium calcium-activated channel subfamily N member 1)
- KCNU1 (potassium calcium-activated channel subfamily U member 1)
- KCNN4 (potassium calcium-activated channel subfamily N member 4)
- KCNMA1 (potassium calcium-activated channel subfamily M alpha 1)
- KCNN2 (potassium calcium-activated channel subfamily N member 2)
- KCNN3 (potassium calcium-activated channel subfamily N member 3)

Potassium voltage-gated channels (40):
KCNH5, KCNS2, KCND1, KCNC1, KCNA6, KCNG4, KCNH1, KCND2, KCNH8, KCNH4, KCND3, KCNQ4, KCNH6, KCNA1, KCNA2, KCNH2, KCNG1, KCNA5, KCNA7, KCNG3, KCNQ5, KCNC2, KCNG2, KCNS3, KCNV1,
KCNS1, KCNA10, KCNB1, KCNQ2, KCNF1, KCNA4, KCNB2, KCNV2, KCNC4, KCNQ3, KCNQ1, KCNA3, KCNH7, KCNC3, KCNH3

Potassium inwardly rectifying channel subfamily J (KCNJ) (16):
- KCNJ11 (potassium inwardly rectifying channel subfamily J member 11)
- KCNJ2 (potassium inwardly rectifying channel subfamily J member 2)
- KCNJ4 (potassium inwardly rectifying channel subfamily J member 4)
- KCNJ5 (potassium inwardly rectifying channel subfamily J member 5)
- KCNJ8 (potassium inwardly rectifying channel subfamily J member 8)
- KCNJ15 (potassium inwardly rectifying channel subfamily J member 15)
- KCNJ6 (potassium inwardly rectifying channel subfamily J member 6)
- KCNJ18 (potassium inwardly rectifying channel subfamily J member 18)
- KCNJ13 (potassium inwardly rectifying channel subfamily J member 13)
- KCNJ3 (potassium inwardly rectifying channel subfamily J member 3)
- KCNJ14 (potassium inwardly rectifying channel subfamily J member 14)
- KCNJ10 (potassium inwardly rectifying channel subfamily J member 10)
- KCNJ12 (potassium inwardly rectifying channel subfamily J member 12)
- KCNJ1 (potassium inwardly rectifying channel subfamily J member 1)
- KCNJ16 (potassium inwardly rectifying channel subfamily J member 16)
- KCNJ9 (potassium inwardly rectifying channel subfamily J member 9)

Potassium two pore domain channel subfamily K (KCNK) (15):
KCNK1, KCNK10, KCNK12, KCNK13, KCNK15, KCNK16, KCNK17, KCNK18, KCNK2, KCNK3, KCNK4, KCNK5, KCNK6, KCNK7, KCNK9

Potassium sodium-activated channel subfamily T  (KCNT) (2):
- KCNT1 (potassium sodium-activated channel subfamily T member 1)
- KCNT2 (potassium sodium-activated channel subfamily T member 2)
